GO term: mRNA export from nucleus in response to heat stress
Species: Rattus norvegicus
Database: Gene Ontology annotations
Description: The directed movement of mRNA from the nucleus to the cytoplasm during a heat stimulus, a temperature stimulus above the optimal temperature for the organism; in particular, a process that enables an organism withstand exposure to temperatures that would otherwise lethally impair poly(A)+ mRNA-nucleus export.
Identifier: GO:0031990
Synonyms: mRNA export from cell nucleus during heat stress
Parent terms: is a mRNA export from nucleus; is a cellular response to heat; is a response to nitrogen compound
Aspect: biological process
Evidence codes: IBA biological aspect of ancestor; ISO sequence orthology; ISS sequence or structural similarity

Genes annotated directly (2):
- Nup160 (nucleoporin 160): involved in, IBA
- Tpr (translocated promoter region, nuclear basket protein): involved in, ISS; ISO
